# adult onset demyelinating leukodystrophy

Organism: Homo sapiens
Source: Rat Genome Database disease ontology annotations
Evidence codes: IAGP association of genotype and phenotype

A leukodystrophy that is characterized by central nervous system demyelination, leading to autonomic dysfunction, ataxia and mild cognitive impairment.

Genes annotated directly (1):
- LMNB1 (lamin B1): IAGP from ClinVar; IAGP from ClinVar PMID:25741868; IAGP from ClinVar PMID:28492532

Further genes annotated to more specific terms (4):
- EIF2B5 (eukaryotic translation initiation factor 2B subunit epsilon)
- NOTCH3 (notch receptor 3)
- ADAR (adenosine deaminase RNA specific)
- HTRA1 (HtrA serine peptidase 1)

Identifier: DOID:0051015
Synonyms: autosomal dominant adult-onset demyelinating leukodystrophy; autosomal dominant leukodystrophy with autonomic disease
Parent terms: is a leukodystrophy
Child terms with annotated genes: typical adult-onset autosomal dominant demyelinating leukodystrophy (5)
